OLFM4
Homo sapiens, miEAA, miRTarBase mature

microRNAs (4):
hsa-let-7c-5p hsa-miR-103a-3p hsa-miR-335-5p hsa-miR-486-5p
